# Protein_POU5F1_20362542

Organism: Homo sapiens
Source: Harmonizome dataset ESCAPE Omics Signatures of Genes and Proteins for Stem Cells
Set type: PubMedID
Association: gene-PubMedID associations by PubMedID of publication reporting gene signature
Measurement: association by data aggregation

Genes (90):
- NFYC (nuclear transcription factor Y subunit gamma)
- XRCC5 (X-ray repair cross complementing 5)
- SP1 (Sp1 transcription factor)
- UBN2 (ubinuclein 2)
- AMOTL2 (angiomotin like 2)
- ATF2 (activating transcription factor 2)
- MTA2 (metastasis associated 1 family member 2)
- CHD5 (chromodomain helicase DNA binding protein 5)
- HIRA (histone cell cycle regulator)
- CABIN1 (calcineurin binding protein 1)
- CUBN (cubilin)
- RPA1 (replication protein A1)
- DDB1 (damage specific DNA binding protein 1)
- P4HA1 (prolyl 4-hydroxylase subunit alpha 1)
- CHD3 (chromodomain helicase DNA binding protein 3)
- MTA1 (metastasis associated 1)
- HNRNPL (heterogeneous nuclear ribonucleoprotein L)
- PPP2R1A (protein phosphatase 2 scaffold subunit Aalpha)
- HDAC1 (histone deacetylase 1)
- XRCC6 (X-ray repair cross complementing 6)
- CHD1 (chromodomain helicase DNA binding protein 1)
- EMD (emerin)
- CREB1 (cAMP responsive element binding protein 1)
- MSH6 (mutS homolog 6)
- DNAJA1 (DnaJ heat shock protein family (Hsp40) member A1)
- HNRNPU (heterogeneous nuclear ribonucleoprotein U)
- GATAD2B (GATA zinc finger domain containing 2B)
- SSRP1 (structure specific recognition protein 1)
- ZBTB43 (zinc finger and BTB domain containing 43)
- KPNA2 (karyopherin subunit alpha 2)
- HNRNPAB (heterogeneous nuclear ribonucleoprotein A/B)
- ZBTB10 (zinc finger and BTB domain containing 10)
- H3C6 (H3 clustered histone 6)
- RCOR2 (REST corepressor 2)
- PSMB6 (proteasome 20S subunit beta 6)
- SMARCC1 (SWI/SNF related BAF chromatin remodeling complex subunit C1)
- ACTL6A (actin like 6A)
- NFRKB (nuclear factor related to kappaB binding protein)
- OGT (O-linked N-acetylglucosamine (GlcNAc) transferase)
- RFX2 (regulatory factor X2)
- ZNF219 (zinc finger protein 219)
- ZNF513 (zinc finger protein 513)
- MITF (melanocyte inducing transcription factor)
- JADE1 (jade family PHD finger 1)
- TRIM33 (tripartite motif containing 33)
- MBD3 (methyl-CpG binding domain protein 3)
- CHD4 (chromodomain helicase DNA binding protein 4)
- SUPT16H (SPT16 homolog, facilitates chromatin remodeling subunit)
- CAD (carbamoyl-phosphate synthetase 2, aspartate transcarbamylase, and dihydroorotase)
- ARID3B (AT-rich interaction domain 3B)
- CTBP1 (C-terminal binding protein 1)
- CUL4B (cullin 4B)
- KDM1A (lysine demethylase 1A)
- TFE3 (transcription factor binding to IGHM enhancer 3)
- SMARCA5 (SNF2 related chromatin remodeling ATPase 5)
- KAT7 (lysine acetyltransferase 7)
- DHX9 (DExH-box helicase 9)
- HELLS (helicase, lymphoid specific)
- GATAD2A (GATA zinc finger domain containing 2A)
- NUDC (nuclear distribution C, dynein complex regulator)
- XRCC1 (X-ray repair cross complementing 1)
- LIG3 (DNA ligase 3)
- KLF4 (KLF transcription factor 4)
- MATR3 (matrin 3)
- SMARCA4 (SWI/SNF related BAF chromatin remodeling complex subunit ATPase 4)
- BRWD1 (bromodomain and WD repeat domain containing 1)
- CTBP2 (C-terminal binding protein 2)
- PARP1 (poly(ADP-ribose) polymerase 1)
- DNMT3L (DNA methyltransferase 3 like)
- H2BC26 (H2B clustered histone 26)
- SALL4 (spalt like transcription factor 4)
- ASF1A (anti-silencing function 1A histone chaperone)
- ACIN1 (apoptotic chromatin condensation inducer 1)
- ZFHX3 (zinc finger homeobox 3)
- TTF2 (transcription termination factor 2)
- ZIC2 (Zic family zinc finger 2)
- DNMT3A (DNA methyltransferase 3 alpha)
- ZBTB2 (zinc finger and BTB domain containing 2)
- TOP2A (DNA topoisomerase II alpha)
- MTA3 (metastasis associated 1 family member 3)
- RPA3 (replication protein A3)
- H4C2 (H4 clustered histone 2)
- SALL1 (spalt like transcription factor 1)
- INO80 (INO80 complex ATPase subunit)
- SALL3 (spalt like transcription factor 3)
- HCFC1 (host cell factor C1)
- TFEB (transcription factor EB)
- ZNF217 (zinc finger protein 217)
- TRIM24 (tripartite motif containing 24)
- KPNA3 (karyopherin subunit alpha 3)

Study: PMID:20362542
